# ITPA

Organism: Homo sapiens
Source: Harmonizome dataset Pathway Commons Protein-Protein Interactions
Set type: interacting protein
Association: protein-protein associations from low-throughput or high-throughput protein-protein interaction data
Measurement: association by data aggregation

inosine triphosphatase (nucleoside triphosphate pyrophosphatase). This gene encodes an inosine triphosphate pyrophosphohydrolase. The encoded protein hydrolyzes inosine triphosphate and deoxyinosine triphosphate to the monophosphate nucleotide and diphosphate. This protein, which is a member of the HAM1 NTPase protein family, is found in the cytoplasm and acts as a homodimer. Defects in the encoded protein can result in inosine triphosphate pyrophosphorylase deficiency which causes an accumulation of ITP in red blood cells. Alternate splicing results in multiple transcript variants. [provided by RefSeq, Jun 2012] (NCBI Entrez Gene Database, 3704)

Genes (4):
ENO1, GLO1, PPAT, UBC

Link: http://www.ncbi.nlm.nih.gov/gene/3704
